ELP6 (Elongator subunit ELP6)
Saccharomyces cerevisiae, TFLink, small-scale evidence

Targets (33):
- ASN1 (asparagine synthase (glutamine-hydrolyzing) 1): tag visualisation by enzyme assay [Yeastract]; PMID 8951815, 24170807
- ASN2 (asparagine synthase (glutamine-hydrolyzing) 2): tag visualisation by enzyme assay [Yeastract]; PMID 8951815, 24170807
- CIT1 (citrate (Si)-synthase CIT1): northern blot,tag visualisation by enzyme assay [Yeastract]; PMID 19720830, 7984086, 24170807
- COX6 (cytochrome c oxidase subunit VI): chromatin immunoprecipitation array,northern blot,tag visualisation by enzyme assay [Yeastract]; PMID 12399584, 2540169, 15343339, 16709784, 1314953, 19720830 and 1 more
- CYB2 (L-lactate dehydrogenase (cytochrome)): tag visualisation by enzyme assay [Yeastract]; PMID 10972830, 24170807
- CYC1 (cytochrome c isoform 1): electrophoretic mobility shift assay,tag visualisation by enzyme assay,tag visualisation by luciferase assay,ultraviolet (uv) footprinting [Yeastract]; PMID 8195189, 2826015, 18239271, 10972830, 20008079, 24170807
- CYT1 (ubiquinol--cytochrome-c reductase catalytic subunit CYT1): chromatin immunoprecipitation array,tag visualisation by enzyme assay [Yeastract]; PMID 12399584, 1316998, 24170807
- DLD1 (D-lactate dehydrogenase): tag visualisation by enzyme assay [Yeastract]; PMID 10628845, 24170807
- ERG9 (bifunctional farnesyl-diphosphate farnesyltransferase/squalene synthase): tag visualisation by enzyme assay [Yeastract]; PMID 10209263, 24170807
- ERV29 (protein ERV29): tag visualisation by fluorescence [Yeastract]; PMID 24170807, 24722431
- GDH1 (glutamate dehydrogenase (NADP(+)) GDH1): tag visualisation by enzyme assay [Yeastract]; PMID 12054566, 8606156, 24170807
- GDH3 (glutamate dehydrogenase (NADP(+)) GDH3): tag visualisation by enzyme assay [Yeastract]; PMID 15948967, 24170807
- GUT2 (glycerol-3-phosphate dehydrogenase): northern blot [Yeastract]; PMID 11142398, 24170807
- HEM1 (5-aminolevulinate synthase): tag visualisation by enzyme assay [Yeastract]; PMID 24170807, 3321068, 1508149
- HEM3 (hydroxymethylbilane synthase): tag visualisation by enzyme assay [Yeastract]; PMID 24170807, 1508149
- HSP12 (lipid-binding protein HSP12): array technology/partial DNA sequence identification by hybridization,fluorescence-activated cell sorting [Yeastract]; PMID 24170807, 20385592, 26446933
- JEN1 (monocarboxylate/H+ symporter): northern blot [Yeastract]; PMID 11810259, 24170807
- KGD1 (alpha-ketoglutarate dehydrogenase KGD1): tag visualisation by enzyme assay [Yeastract]; PMID 24170807, 2503710
- KGD2 (dihydrolipoyl transsuccinylase): tag visualisation by enzyme assay [Yeastract]; PMID 24170807, 2115121
- ORM2 (sphingolipid homeostasis protein ORM2): tag visualisation by fluorescence [Yeastract]; PMID 24170807, 24722431
- PET9 (ADP/ATP carrier protein PET9): tag visualisation by enzyme assay [Yeastract]; PMID 7758459, 24170807
- PTP1 (tyrosine protein phosphatase PTP1): array technology/partial DNA sequence identification by hybridization,tag visualisation by enzyme assay [Yeastract]; PMID 20385592, 7900416, 24170807
- QCR2 (ubiquinol--cytochrome-c reductase subunit 2): chromatin immunoprecipitation array,tag visualisation by enzyme assay [Yeastract]; PMID 12399584, 2167771, 24170807
- RPM2 (ribonuclease P): chromatin immunoprecipitation array,tag visualisation by enzyme assay [Yeastract]; PMID 12399584, 7900416, 24170807
- SDH1 (succinate dehydrogenase flavoprotein subunit SDH1): tag visualisation by enzyme assay [Yeastract]; PMID 8195189, 7900416, 24170807
- SDH2 (succinate dehydrogenase iron-sulfur protein subunit SDH2): northern blot [Yeastract]; PMID 19720830, 24170807
- SDH3 (succinate dehydrogenase cytochrome b subunit SDH3): tag visualisation by enzyme assay [Yeastract]; PMID 8195189, 24170807
- SDL1 (pseudo): tag visualisation by enzyme assay [Yeastract]; PMID 8195189, 7900416, 24170807
- SOD2 (superoxide dismutase SOD2): tag visualisation by enzyme assay [Yeastract]; PMID 9044264, 9108135, 24170807
- SOR1 (L-iditol 2-dehydrogenase SOR1): tag visualisation by enzyme assay [Yeastract]; PMID 8195189, 7900416, 24170807
- TSA2 (thioredoxin peroxidase TSA2): reverse transcription pcr [Yeastract]; PMID 12614847, 24170807
- UBI4 (ubiquitin): tag visualisation by enzyme assay [Yeastract]; PMID 9037103, 24170807
- YIP3 (Yip3p): tag visualisation by fluorescence [Yeastract]; PMID 24170807, 24722431
